fbxl19
Homo sapiens, Harmonizome dataset GeneRIF Biological Term Annotations

F-box and leucine-rich repeat protein 19. This gene encodes a member of the Skp1-Cullin-F-box family of E3 ubiquitin ligases. The encoded protein is reported to bind to the transmembrane receptor interleukin 1 receptor-like 1 and regulate its ubiquitination and degradation. This protein has been linked to the regulation of pulmonary inflammation and psoriasis. Alternative splicing results in multiple transcript variants. [provided by RefSeq, Aug 2013] (NCBI Entrez Gene Database, 54620)

Set type: biological term
Association: gene-biological term associations from literature-supported statements describing functions of genes
Measurement: association by literature curation

Genes (4):
- RAC3 (Rac family small GTPase 3)
- TGFB1 (transforming growth factor beta 1)
- CDH1 (cadherin 1)
- FBXL19 (F-box and leucine rich repeat protein 19)
